sulfurtransferase activity
Bos taurus, Gene Ontology annotations

Catalysis of the transfer of sulfur atoms from one compound (donor) to another (acceptor).

Identifier: GO:0016783
Synonyms: sulphurtransferase activity
Parent terms: is a transferase activity, transferring sulphur-containing groups
Child terms with annotated genes: thiosulfate-cyanide sulfurtransferase activity (4); molybdenum cofactor sulfurtransferase activity (1); 3-mercaptopyruvate sulfurtransferase activity (1); lipoate synthase activity (1); molybdopterin synthase activity (2); cysteine desulfurase activity (1); thiosulfate-thiol sulfurtransferase activity (1); molybdopterin-synthase sulfurtransferase activity (1); tRNA-5-taurinomethyluridine 2-sulfurtransferase activity (1)
Aspect: molecular function
Evidence codes: IBA biological aspect of ancestor; IEA electronic annotation; ISS sequence or structural similarity

Genes annotated directly (6):
- TST (thiosulfate sulfurtransferase): enables, IEA; IBA
- MPST (mercaptopyruvate sulfurtransferase): enables, IEA
- CTU2 (cytosolic thiouridylase subunit 2): enables, IBA
- TRMU (tRNA mitochondrial 2-thiouridylase): enables, IEA
- MOCS3 (molybdenum cofactor synthesis 3): enables, IEA; ISS
- LIAS (lipoic acid synthetase): enables, IEA

Further genes annotated to more specific terms (6):
- A0ABI0NS77
- TSTD1 (thiosulfate sulfurtransferase like domain containing 1)
- MOCOS (molybdenum cofactor sulfurase)
- NFS1 (NFS1 cysteine desulfurase)
- MOCS2 (molybdenum cofactor synthesis 2)
- A0A3Q1LY50
